GO term: lipid droplet
Species: Rattus norvegicus
Database: Gene Ontology annotations
Description: An intracellular non-membrane-bounded organelle comprising a matrix of coalesced lipids surrounded by a phospholipid monolayer. May include associated proteins.
Identifier: GO:0005811
Synonyms: adiposome; lipid body; lipid particle
Parent terms: is a intracellular membraneless organelle
Aspect: cellular component
Evidence codes: EXP inferred from experiment; IBA biological aspect of ancestor; IDA direct assay; IEA electronic annotation; ISO sequence orthology; ISS sequence or structural similarity; TAS traceable author statement

Genes annotated directly (30):
- Abhd5 (abhydrolase domain containing 5, lysophosphatidic acid acyltransferase): is active in, IBA; ISO | located in, IDA PMID:23398201; ISS; IEA; ISO
- Acsl3 (acyl-CoA synthetase long-chain family member 3): is active in, IBA | located in, ISO
- Acsl4 (acyl-CoA synthetase long-chain family member 4): is active in, IBA | located in, ISO
- Akap1 (A-kinase anchoring protein 1): located in, IDA PMID:16756943
- C18h18orf32 (similar to human chromosome 18 open reading frame 32): located in, ISS; IEA
- Cav1 (caveolin 1): located in, IDA PMID:14528016
- Cav2 (caveolin 2): located in, IDA PMID:14528016
- Ces1d (carboxylesterase 1D): is active in, IBA | located in, ISS; IEA; ISO
- Ces1f (carboxylesterase 1F): is active in, IBA | located in, ISS; IEA
- Cidea (cell death-inducing DFFA-like effector a): is active in, ISO | located in, IEA; ISO
- Cideb (cell death-inducing DFFA-like effector b): is active in, IBA; IEA; ISO | located in, IEA
- Cidec (cell death-inducing DFFA-like effector c): is active in, ISS; IBA; ISO | located in, ISS; IEA; ISO
- Clstn3 (calsyntenin 3): is active in, ISO | located in, ISS; IEA; ISO
- Dgat2 (diacylglycerol O-acyltransferase 2): colocalizes with, IEA | located in, ISS; IEA; ISO
- Dhrsx (dehydrogenase/reductase X-linked): is active in, ISO | located in, IEA
- Fabp4 (fatty acid binding protein 4): is active in, ISO | located in, TAS
- Hsd17b11 (hydroxysteroid (17-beta) dehydrogenase 11): is active in, IBA | located in, ISS; IEA; ISO
- Hsd17b13 (hydroxysteroid (17-beta) dehydrogenase 13): is active in, IBA | located in, ISS; IEA; ISO
- Hspa4 (heat shock protein family A (Hsp70) member 4): located in, IDA PMID:17175194
- Ldah (lipid droplet associated hydrolase): is active in, IBA | located in, IEA; ISS; ISS (exists during response to oleic acid); ISO
- Lipe (lipase E, hormone sensitive type): is active in, ISO | located in, EXP PMID:15878856; TAS; ISS; IEA; 1 more
- Mgll (monoglyceride lipase): is active in, ISO | located in, TAS
- Osbpl2 (oxysterol binding protein-like 2): colocalizes with, IEA | located in, ISO
- Plin1 (perilipin 1): is active in, IBA; ISO | located in, IDA PMID:17175194; IDA PMID:7505452; TAS; IEA; 2 more
- Plin2 (perilipin 2): located in, IDA PMID:15844002; IEA; ISO
- Plin5 (perilipin 5): colocalizes with, ISS | is active in, IBA | located in, IDA PMID:21885430; EXP PMID:22127648; IEA; ISO | part of, IEA
- Pnpla2 (patatin like domain 2, triacylglycerol lipase): is active in, ISS; IBA; ISO | located in, ISS; IEA; ISO
- Prkaca (protein kinase cAMP-activated catalytic subunit alpha): is active in, ISO
- Rsad2 (radical S-adenosyl methionine domain containing 2): located in, IEA; ISS; ISO
- Sigmar1 (sigma non-opioid intracellular receptor 1): located in, EXP PMID:15466698; IEA; ISO

Genes annotated directly: located in, ISO (25):
Rab5a, Aldh3b3, Tmt1a, Cyb5r3, Ube2g2, Aqp10, Irgm, Katna1, Set, Anxa2, Rap1b, Aldh3b2-ps1, Spast, Rab40c, Setsip, Hsd3b7, Aldh3b3l-ps1, Aldh3b2l1, Gimap7, Repin1, Rab3gap1, Gapdh, Atg2b, Bcap31, Rab5al1

Genes annotated directly: located in, IEA; ISO (17):
Plin4, Vps13c, C1h19orf12, Ckap4, Tmem135, Pla2g4c, Rnf213, Vps13a, Spart, Aifm2, Gbf1, Irak1, Plin3, Rab5c, Ehd1, Lmln, Vcp

Genes annotated directly: located in, IEA (7):
- Aldh3b2 (aldehyde dehydrogenase 3 family, member B2)
- ENSRNOG00000070329
- Lipj (lipase family member J)
- Smpd1 (sphingomyelin phosphodiesterase 1)
- Spatc1l (spermatogenesis and centriole associated 1-like)
- Stard13 (StAR-related lipid transfer domain containing 13)
- Tmt1b (thiol methyltransferase 1B)

Genes annotated directly: located in, ISS; IEA; ISO (22):
- Alox15 (arachidonate 15-lipoxygenase)
- Chka (choline kinase alpha)
- Pisd (phosphatidylserine decarboxylase)
- Pitpnm1 (phosphatidylinositol transfer protein, membrane-associated 1)
- Taok3 (TAO kinase 3)
- Lpcat1 (lysophosphatidylcholine acyltransferase 1)
- Bscl2 (BSCL2 lipid droplet biogenesis associated, seipin)
- Rab7a (RAB7A, member RAS oncogene family)
- Lpcat2 (lysophosphatidylcholine acyltransferase 2)
- Nsdhl (NAD(P) dependent 3-beta-hydroxysteroid dehydrogenase NSDHL)
- Pnpla7 (patatin like domain 7, lysophospholipase)
- Rbp1 (retinol binding protein 1)
- Ldaf1 (lipid droplet assembly factor 1)
- Zw10 (zw10 kinetochore protein)
- Aqp7 (aquaporin 7)
- Aup1 (AUP1, lipid droplet regulating VLDL assembly factor)
- Irgc (immunity related GTPase cinema)
- Apob (apolipoprotein B)
- Traf6 (TNF receptor associated factor 6)
- Rab18 (RAB18, member RAS oncogene family)
- Prpf19 (pre-mRNA processing factor 19)
- Faf2 (Fas associated factor family member 2)

Genes annotated directly: is active in, IBA (8):
- Pnpla1 (patatin like domain 1, omega-hydroxyceramide transacylase)
- Sdr16c5 (short chain dehydrogenase/reductase family 16C, member 5)
- Ces1e (carboxylesterase 1E)
- Cesl1 (carboxylesterase-like 1)
- Ces1a (carboxylesterase 1A)
- Sdr16c6 (short chain dehydrogenase/reductase family 16C, member 6)
- Ces1dl1 (carboxylesterase 1D like 1)
- Ces1c (carboxylesterase 1C)

Genes annotated directly: is active in, IBA | located in, IEA; ISO (5):
- Rdh10 (retinol dehydrogenase 10)
- Zfyve1 (zinc finger FYVE-type containing 1)
- Lss (lanosterol synthase)
- Pnpla3 (patatin like domain 3, 1-acylglycerol-3-phosphate O-acyltransferase)
- Sccpdh (saccharopine dehydrogenase (putative))
